# axonemal central apparatus

Organism: Homo sapiens
Source: Gene Ontology annotations
Aspect: cellular component
Evidence codes: IBA biological aspect of ancestor; IEA electronic annotation; ISS sequence or structural similarity

Part of the 9+2 axoneme, that occurs in most motile cilia, consisting of the pair of two single central microtubules and their associated structures which include the central pair projections, the central pair bridges linking the two tubules, and the central pair caps which are attached to the distal or plus ends of the microtubules.

Genes annotated directly (6):
- CFAP65 (cilia and flagella associated protein 65): located in, ISS; IEA
- SPEF1 (sperm flagellar and cilia associated 1): located in, ISS
- HYDIN (HYDIN axonemal central pair apparatus protein): located in, ISS; IEA
- MYCBPAP (MYCBP associated protein): located in, ISS
- SPAG16 (sperm associated antigen 16): is active in, IBA | located in, IEA
- SPAG17 (sperm associated antigen 17): is active in, IBA | located in, IEA

Further genes annotated to more specific terms (1):
CCDC13

Identifier: GO:1990716
Parent terms: is a cellular anatomical structure; part of axoneme
Child terms with annotated genes: axonemal central pair (1); axonemal central pair projection (1)
